Organism: Homo sapiens
Source: Gene Ontology annotations
Aspect: biological process
Evidence codes: IEP expression pattern; IMP mutant phenotype

Genes annotated directly (2):
- CNTNAP2 (contactin associated protein 2): involved in, IEP PMID:18179893
- GSK3B (glycogen synthase kinase 3 beta): involved in, IMP PMID:19581563

GO term: superior temporal gyrus development
The process whose specific outcome is the progression of the superior temporal gyrus over time, from its formation to the mature structure. The superior temporal gyrus is a portion of the cerebral cortex that extends from the lateral sulcus to the superior temporal sulcus.
Identifier: GO:0071109
Parent terms: is a animal gross anatomical part developmental process; part of cerebral cortex development
